GO term: positive regulation of adenylate cyclase-activating G protein-coupled receptor signaling pathway
Species: Gallus gallus
Database: Gene Ontology annotations
Description: Any process that activates or increases the frequency, rate or extent of an adenylate cyclase-activating G protein-coupled receptor signaling pathway.
Identifier: GO:0106071
Synonyms: positive regulation of adenylate cyclase-activating G-protein coupled receptor signaling pathway
Parent terms: is a positive regulation of G protein-coupled receptor signaling pathway; is a regulation of adenylate cyclase-activating G protein-coupled receptor signaling pathway
Regulates: positively regulates adenylate cyclase-activating G protein-coupled receptor signaling pathway
Aspect: biological process
Evidence codes: IEA electronic annotation

Genes annotated directly (2):
- NOS1 (nitric oxide synthase 1): involved in, IEA
- POMC (proopiomelanocortin): involved in, IEA
